Orofaciodigital syndrome 4
Homo sapiens, Enrichr library Rare Diseases AutoRIF ARCHS4 Predictions

Set type: genes associated with a disease
Resource: https://amp.pharm.mssm.edu/geneshot/

Genes (200):
AC110926.4 AC156455.2 ACBD7 ADAMTSL3 AK7 AP002962.1 AP006285.1 AP006285.2 AP4S1 ARHGAP28 ARMC3 ASB3 ASPA C2orf81 C2orf92 C4orf36 C6orf118 CA5A CABP4 CATSPERG CC2D2A CCDC122 CCDC150 CCDC30 CCDC40
CDH2 CDHR4 CDO1 CEP112 CEP126 CETN2 CFAP206 CFAP221 CFAP263 CFAP52 CFAP69 CFAP74 CFAP91 CFAP92 CHD7 CHST6 CIMAP3 CNR2 CRYBB2P1 CTC-281F24.3 CTD-2521M24.4 CTD-2554C21.2 DCDC1 DET1 DNAAF1
DNAH2 DNAH7 DNAL1 DNALI1 DRC3 DRC8 DYNC2LI1 DYNLT2B DZANK1 EFCAB12 EFCAB6 EFHC1 EPPIN FAM221A FAM227A FAM228B FAM229B FAM47E FANK1 FER1L5 FOXL2NB FYB2 FZD3 GABPB2 GLIPR1L2
GSTO2 GTF2IRD2 HCAR1 HNRNPA1P54 HTN1 HYDIN IFT22 IFT38 IFT57 IFT81 INTU IQCK IZUMO2 KCNE4 KCNG4 KCNV1 KIAA2012 LHFPL5 LINC02210 LRRC74B LRTOMT MAGED2 MCF2L2 MID1 MOK
MORN3 MYCBPAP NCMAP NPFFR1 NPHP1 NXNL2 ODAPH ODF2L OLA1P3 OPHN1 OPRD1 OR7D2 ORC4 PAAF1 PCDHA4 PCDHA9 PCDHB1 PDE6A PKD1L2 PLEKHA5 PLEKHD1 PPIL6 PPP5D1P RABL2A RCN2
RFX3 RILPL1 RNFT2 RP11-111M22.2 RP11-153M7.3 RP11-15G8.1 RP11-229P13.2 RP11-286N22.8 RP11-307A17.2 RP11-455G16.1 RP11-515E23.1 RP5-1000K24.2 RPGRIP1L RPS6KA5 RSPH10B RSPH3 SAG SANBR SCRG1 SDK2 SFT2D3 SHISA9 SLC35E3 SLC9A4 SLIT2
SPAG16 SPATA17 SPATA6L SPEF2 SRGAP3 STK33 STPG1 TCF23 TCTN2 TEX9 TMEM212 TMEM213 TMEM231 TMEM232 TMEM67 TMEM68 TMEM98 TOGARAM2 TRIM73 TSLIG3C TSPAN19 TSPAN6 TTLL9 UGGT2 USHBP1
WDR73 WDR93 WTIP XPNPEP3 YWHAQP5 ZBTB8A ZBTB8B ZC3H11D ZDHHC15 ZFHX4 ZNF19 ZNF26 ZNF273 ZNF347 ZNF382 ZNF431 ZNF470 ZNF474 ZNF674 ZNF713 ZNF774 ZNF785 ZNF793 ZNF891 ZNF99
